Life stage: larva Ce (part 1 of 2)
Species: Caenorhabditis elegans
Database: WormBase development annotations
Description: From the time after hatch till becomes adult.
Identifier: WBls:0000023
Parent terms: is a occurrent; is a nematode larval stage; part of postembryonic Ce
Child terms with annotated genes: L1 larva Ce (1701); L1-L2 molt Ce (13); L2 larva Ce (1677); L2-L3 molt Ce (8); L2d-dauer molt Ce (5); dauer larva Ce (122); L3 larva Ce (1713); L3-L4 molt Ce (7); L4 larva Ce (1820); L4-adult molt Ce (18); L1-L2d molt Ce (2); L2d larva Ce (12); post dauer stage Ce (1); newly hatched L1 larval stage Ce (2)
Further genes annotated only to more specific terms: 1544

Genes expressed at this stage (332):
- mab-21: WBPaper00004801; WBPaper00006525
- inx-9: WBPaper00006525; WBPaper00034741
- hlh-2: WBPaper00054218
- lpr-3: WBPaper00052963
- sir-2.4: WBPaper00041610
- daf-16 (Forkhead box protein O): WBPaper00002914; WBPaper00045283; WBPaper00064632
- mig-17: WBPaper00059568
- B0454.5: WBPaper00046887
- lin-61: WBPaper00040874
- raga-1: WBPaper00036348
- exp-1: WBPaper00050572
- dpy-18: WBPaper00046085
- fkb-2: WBPaper00041179
- prkl-1: WBPaper00006525; WBPaper00044287
- pha-4: WBPaper00006525; WBPaper00037946; WBPaper00035968; 1 more
- ftn-1: WBPaper00042178
- mir-234: WBPaper00056892
- F08G2.9: WBPaper00050053
- ced-4: WBPaper00006525; WBPaper00040236
- lsl-1: WBPaper00062587
- nhr-239: WBPaper00041200
- oef-1: WBPaper00053382
- crn-7: WBPaper00035271
- atx-2 (Ataxin-2 homolog;Sm domain-containing protein): WBPaper00024551
- wht-2: WBPaper00006525; WBPaper00058992
- cav-1: WBPaper00054796
- vab-1: WBPaper00044067
- rbr-2: WBPaper00049157
- his-71: WBPaper00006525; WBPaper00054191
- ceh-14: WBPaper00042307
- ifb-1: WBPaper00006525; WBPaper00056953
- dip-2 (AMP-dependent synthetase/ligase domain-containing protein;DMAP1-binding domain-containing protein): WBPaper00055562
- vha-20: WBPaper00049011
- nrfl-1: WBPaper00006525; WBPaper00041455
- hst-3.2 (Sulfotransferase domain-containing protein): WBPaper00041895
- bah-1: WBPaper00035152
- cec-1: WBPaper00055193
- gvd-1: WBPaper00066528
- shn-1: WBPaper00006456
- tiar-1: WBPaper00006525; WBPaper00040559
- sax-1: WBPaper00004340
- lin-23: WBPaper00006497
- odr-4 (Odorant response abnormal protein 4): WBPaper00003063
- nlp-22: WBPaper00044546
- fozi-1: WBPaper00002318
- mig-13: WBPaper00030839; WBPaper00051453
- rft-2: WBPaper00046793
- sox-2: WBPaper00006525; WBPaper00042262
- ccdc-55: WBPaper00006525; WBPaper00040713
- lin-41: WBPaper00055982
- dkf-2: WBPaper00006525; WBPaper00033117
- acs-1 (Medium-chain acyl-CoA ligase ACSF2, mitochondrial): WBPaper00040893
- rin-1 (Protein kinase domain-containing protein;Protein sprint;Rab-GAP TBC domain-containing protein;SH2 domain-containing protein;TLDc domain-containing protein;VPS9 domain-containing protein): WBPaper00043985
- lrp-1 (Low-density lipoprotein receptor-related protein): WBPaper00006525; WBPaper00059308
- elt-2: WBPaper00006525; WBPaper00049038
- eif-3.K: WBPaper00041105
- ric-19: WBPaper00006025
- mec-17: WBPaper00005356
- egl-1: WBPaper00057346
- djr-1.1 (Glutathione-independent glyoxalase DJR-1.1): WBPaper00041086
- cgh-1: WBPaper00004905
- pan-1: WBPaper00061377
- ifa-3: WBPaper00004761
- unc-3: WBPaper00046717
- vha-1: WBPaper00040818
- alkb-8: WBPaper00040395
- wee-1.3: WBPaper00045850
- R148.3: WBPaper00051364
- ptrn-1: WBPaper00048540; WBPaper00050210
- bcl-7: WBPaper00046304
- mafr-1: WBPaper00046188
- tth-1: WBPaper00006525; WBPaper00023907
- tdp-1: WBPaper00040603
- ilys-3: WBPaper00049981
- sna-3: WBPaper00006525; WBPaper00064201
- fig-1: WBPaper00032317
- figl-1 (AAA domain-containing protein;Fidgetin-like protein 1;Spastin/Vps4 C-terminal domain-containing protein): WBPaper00041090
- tbc-7 (Rab-GAP TBC domain-containing protein;TLDc domain-containing protein): WBPaper00065265
- unc-31: WBPaper00064629
- picd-1: WBPaper00064284
- erm-1: WBPaper00006525; WBPaper00059887
- lyst-1: WBPaper00049170
- egl-18 (Putative transcription factor egl-18): WBPaper00004833
- fat-1: WBPaper00044659
- pry-1: WBPaper00044857
- kin-3: WBPaper00048992
- ndk-1: WBPaper00006525; WBPaper00043986
- aps-2: WBPaper00004187
- sel-8: WBPaper00004207
- hlh-4: WBPaper00054218
- unc-129: WBPaper00006525; WBPaper00051453
- cdt-2: WBPaper00037735
- lim-4: WBPaper00006525; WBPaper00048472
- sir-2.3: WBPaper00042106
- flad-1 (FAD synthase;Molybdenum cofactor biosynthesis protein-like region): WBPaper00040734
- epg-5: WBPaper00056905
- mir-791: WBPaper00050200
- ddr-1: WBPaper00041722
- ham-3: WBPaper00006525; WBPaper00038444; WBPaper00042069
- unc-59: WBPaper00058988
- flp-9: WBPaper00003158
- ifa-4: WBPaper00053796
- egl-13: WBPaper00042395
- hum-7: WBPaper00055566
- F59E11.7: WBPaper00044679
- sptf-3: WBPaper00043906
- acs-4: WBPaper00046981
- sago-2: WBPaper00065028
- nlp-17: WBPaper00065568
- vrp-1: WBPaper00048783
- flp-8: WBPaper00003158
- djr-1.2: WBPaper00006525; WBPaper00041086
- gei-17: WBPaper00055033
- imb-2: WBPaper00058960
- fdgt-1: WBPaper00042558
- zig-10: WBPaper00049101
- gei-8: WBPaper00042128
- tes-1: WBPaper00006525; WBPaper00064685
- fat-4: WBPaper00044659
- prmt-1: WBPaper00006525; WBPaper00038444; WBPaper00044350
- dex-1: WBPaper00055641; WBPaper00055692
- asah-1: WBPaper00006525; WBPaper00065849
- set-21: WBPaper00064543
- laat-1: WBPaper00041321
- daf-7: WBPaper00050682
- sups-1: WBPaper00059266
- xnd-1: WBPaper00048566
- mig-14: WBPaper00045530
- sta-1: WBPaper00006525; WBPaper00028315
- alr-1: WBPaper00040420
- C09F5.1: WBPaper00053826
- hpo-9: WBPaper00006525; WBPaper00062627
- vha-5: WBPaper00004842
- rig-6: WBPaper00041705
- cpr-4: WBPaper00051521
- upb-1: WBPaper00037116
- cht-5: WBPaper00013158
- sax-7: WBPaper00060888
- sem-2: WBPaper00038130; WBPaper00047042
- pat-12: WBPaper00006525; WBPaper00037850
- ulp-4: WBPaper00045692
- hst-3.1: WBPaper00041895
- rhgf-2: WBPaper00006525; WBPaper00040835
- nos-3: WBPaper00003692
- utx-1: WBPaper00041072
- tiam-1: WBPaper00006525; WBPaper00041074
- hlh-25: WBPaper00048624
- pck-2: WBPaper00006525; WBPaper00060127
- cyn-3: WBPaper00003820
- vab-8: WBPaper00003058
- unc-62 (Homeobox protein unc-62): WBPaper00042092; WBPaper00042262
- kpc-1: WBPaper00044031
- pqm-1: WBPaper00044005; WBPaper00054791
- K08D12.3: WBPaper00006525; WBPaper00044833
- spv-1: WBPaper00048842
- sor-1: WBPaper00027128
- ncx-9: WBPaper00050783
- ins-35: WBPaper00049183
- dcap-1: WBPaper00006525; WBPaper00040559
- wrt-2 (WaRThog (hedgehog-like family)): WBPaper00055389
- ctbp-1: WBPaper00046138
- let-756: WBPaper00003796; WBPaper00006525
- ptp-1: WBPaper00005184
- hlh-1: WBPaper00003138; WBPaper00006525
- chts-1: WBPaper00041310
- ceh-63: WBPaper00040555
- vab-3: WBPaper00006525; WBPaper00042262
- ebax-1: WBPaper00044158
- ceh-24 (Homeobox protein ceh-24): WBPaper00052967
- otub-1: WBPaper00030839; WBPaper00038444
- cdc-42: WBPaper00059357
- bus-5: WBPaper00049393
- inx-13: WBPaper00006525; WBPaper00034741
- ngat-1: WBPaper00052947
- pmp-4: WBPaper00006525; WBPaper00059252
- natc-1: WBPaper00045887
- rpl-11.2: WBPaper00006525; WBPaper00024924
- cima-1: WBPaper00043941
- lin-11: WBPaper00006525; WBPaper00050810
- ceh-22: WBPaper00005167
- hlh-10: WBPaper00049921
- glb-1: WBPaper00002318
- lgx-1: WBPaper00041310
- dre-1: WBPaper00006525; WBPaper00045017; WBPaper00036040
- clec-42: WBPaper00061236
- atg-18: WBPaper00006525; WBPaper00056905
- del-1: WBPaper00006525; WBPaper00051453
- lem-2: WBPaper00005828
- gas-1: WBPaper00004719
- egl-20: WBPaper00055028
- ret-1: WBPaper00050392
- clec-4: WBPaper00061236
- bre-3: WBPaper00002318
- cat-4: WBPaper00046585
- spp-9: WBPaper00060063
- egg-6: WBPaper00040698
- nog-1: WBPaper00044873
- srp-1: WBPaper00006525; WBPaper00038444; WBPaper00036040
- dach-1: WBPaper00060921
- lury-1: WBPaper00052980
- hmr-1: WBPaper00055566
- cisd-1: WBPaper00054223
- unc-78: WBPaper00006525; WBPaper00038403
- vab-2: WBPaper00044067
- smoc-1: WBPaper00055882
- sqst-1: WBPaper00006525; WBPaper00046045; WBPaper00054926
- mtr-4: WBPaper00006525; WBPaper00060530
- nhr-25: WBPaper00044288; WBPaper00053355
- fbxc-58: WBPaper00055957
- flp-13: WBPaper00003158; WBPaper00030839
- vha-19: WBPaper00041266
- mir-235: WBPaper00042363
- akir-1: WBPaper00006525; WBPaper00054913
- ddr-2: WBPaper00006525; WBPaper00041722
- unc-4: WBPaper00044613
- unc-94: WBPaper00006525; WBPaper00041277
- obr-3: WBPaper00004823
- pes-7: WBPaper00006525; WBPaper00059357
- peb-1: WBPaper00013471
- mbl-1: WBPaper00031330
- heri-1 (Chromo domain-containing protein): WBPaper00055642
- glp-1: WBPaper00041920
- tsp-21: WBPaper00046810
- met-2 (Histone-lysine N-methyltransferase met-2): WBPaper00056159
- ceh-13: WBPaper00005094; WBPaper00032330
- rig-5: WBPaper00046353
- xol-1: WBPaper00002107
- zag-1: WBPaper00006104; WBPaper00006525
- let-4: WBPaper00040698
- wts-1: WBPaper00006525; WBPaper00035180
- ins-10: WBPaper00045249
- rib-1: WBPaper00050624
- grh-1: WBPaper00006525; WBPaper00064942
- cwn-2: WBPaper00037046; WBPaper00054820
- rap-3: WBPaper00057139
- nhr-23: WBPaper00003081; WBPaper00060545
- cic-1: WBPaper00042082
- mapk-15: WBPaper00054684
- madd-3 (Protein kinase domain-containing protein;putative dual specificity protein kinase madd-3): WBPaper00049528
- mir-79: WBPaper00044200
- cdk-8: WBPaper00042082
- ceh-32: WBPaper00004825
- gcc-1: WBPaper00006525; WBPaper00053617
- rhr-2: WBPaper00049246
- pbrm-1: WBPaper00006525; WBPaper00040473
- swsn-2.2: WBPaper00042069
- cyc-2.1: WBPaper00042543
- umps-1: WBPaper00035924
- elt-6: WBPaper00004833
- slt-1: WBPaper00004900
- lep-5 (ncRNA): WBPaper00056551
- clh-6 (Chloride channel protein): WBPaper00006525; WBPaper00065267
- dnpp-1: WBPaper00042055
- T03G6.3: WBPaper00006525; WBPaper00038444; WBPaper00036040
- cyk-1: WBPaper00041258
- fzr-1: WBPaper00005137; WBPaper00046296
- unc-120 (Serum response factor homolog): WBPaper00006525; WBPaper00028867
- ddo-3: WBPaper00006525; WBPaper00055548
- pat-6: WBPaper00005915
- osm-8: WBPaper00038064
- pqn-75: WBPaper00053071
- unc-44: WBPaper00006525; WBPaper00050654
- mup-4: WBPaper00004798
- yap-1: WBPaper00041976
- mdt-28: WBPaper00051354
- cam-1: WBPaper00003653
- crb-3: WBPaper00046449
- col-99: WBPaper00053867
- tra-1: WBPaper00006525; WBPaper00055981
- gly-18: WBPaper00048465; WBPaper00052967
- zmp-2: WBPaper00036427
- nsy-4: WBPaper00028384
- ces-2: WBPaper00041324
- set-32: WBPaper00064543
- vglu-2: WBPaper00058928
- zfp-1: WBPaper00041863
- manf-1: WBPaper00055101
- mnp-1: WBPaper00006525; WBPaper00050854
- eya-1: WBPaper00006525; WBPaper00062670
- chdp-1: WBPaper00049835
- lin-25: WBPaper00003330
- frpr-4: WBPaper00048822
- lin-8: WBPaper00026688
- plr-1: WBPaper00046126
- hsp-16.2: WBPaper00004387
- emb-9: WBPaper00006525; WBPaper00059568
- sup-1: WBPaper00041593
- epg-9: WBPaper00056905
- kin-20: WBPaper00054709
- frk-1: WBPaper00048523
- nfya-1: WBPaper00064848
- sra-36: WBPaper00006525; WBPaper00051453
- atf-2 (Transcription factor atf-2): WBPaper00041324
- vrk-1: WBPaper00006525; WBPaper00060273
- D2096.6: WBPaper00042274
- rol-3: WBPaper00006525; WBPaper00042458
- ucp-4: WBPaper00050158
- hsp-16.20: WBPaper00060685
- osta-1: WBPaper00042256
- lin-26: WBPaper00002551; WBPaper00003169
- let-526: WBPaper00040473
- nhr-49: WBPaper00046079
- bnc-1: WBPaper00050590; WBPaper00051453
- nuc-1: WBPaper00035271
- unc-86: WBPaper00053860
- oig-1: WBPaper00006525; WBPaper00048563
- top-1 (DNA topoisomerase 1): WBPaper00040927
- arrd-17: WBPaper00040739
- cyp-35A2: WBPaper00004966; WBPaper00037704
- sir-2.2: WBPaper00006525; WBPaper00042106
- ref-2: WBPaper00042262; WBPaper00053165
- nep-21: WBPaper00004584
- riok-1: WBPaper00045385
- rml-4 (NAD(P)-bd_dom domain-containing protein;dTDP-D-glucose 4,6-dehydratase): WBPaper00049393
- vha-12: WBPaper00006525; WBPaper00040818
- hda-1: WBPaper00006525; WBPaper00043890
- mct-1: WBPaper00041876
- plin-1: WBPaper00048536
- rml-3: WBPaper00066191
- tsp-15: WBPaper00024872
- lgg-1: WBPaper00006525; WBPaper00038444; WBPaper00056905
- egl-4: WBPaper00005621
- epg-4 (Ectopic P granules protein 4): WBPaper00056905
- dpy-23: WBPaper00004187
- nekl-3: WBPaper00006525; WBPaper00046177; WBPaper00050382
- mnr-1: WBPaper00006525; WBPaper00044291
- tbx-2: WBPaper00044033; WBPaper00046655
- nhx-9: WBPaper00005421
- lin-39 (Homeobox protein lin-39): WBPaper00006525; WBPaper00027690; WBPaper00032330
- klf-2: WBPaper00050895
- tmie-1: WBPaper00006525; WBPaper00038444; WBPaper00036040
- nhr-111: WBPaper00041200

Genes expressed at this stage: WBPaper00006525 (1652):
ctps-1 ari-1.1 srz-14 ZC373.5 srb-12 nduf-9 xbx-6 dlc-1 dyf-11 cdgs-1 sams-3 magu-3 nphp-1 nas-14 pat-4 C27C12.4 amph-1 K07B1.4 arl-8 tmem-135 lip-1 txt-5 eak-7 adk-1 idpp-1
asm-1 bec-1 ubc-14 Y73F4A.2 srh-79 ccb-1 unc-54 nhx-8 fath-1 nhr-219 ift-81 hrg-13 F38A1.8 F56C9.10 apb-1 vav-1 lin-28 flp-18 C32F10.8 grl-25 srt-8 alp-1 sto-1 abts-2 gcy-18
did-2 rbm-28 acs-20 hpd-1 pgp-4 eif-2Bepsilon sftb-2 pgp-10 tin-44 R02F2.1 Y48G10A.1 F53B1.2 sin-3 pptr-2 col-89 gale-1 syx-5 paqr-1 srh-279 lron-5 gid-1 gyg-1 vps-13A srj-57 str-163
nas-1 mrp-7 dgk-4 bath-47 cdr-2 dpf-5 frm-2 exc-6 ZK652.8 mfsd-6 snt-4 sul-3 sra-14 chpf-1 ptp-3 H27A22.1 far-3 rpm-1 srab-13 C01G10.7 rsp-1 ogdh-1 nath-10 Y76B12C.3 C38H2.2
T26C12.1 hat-1 haf-9 srz-42 enpl-1 his-64 ptr-5 sre-31 slc-25A42 klc-2 cln-3.2 pap-1 rhr-1 nas-31 rund-1 aagr-3 pole-1 ampd-1 srh-87 far-6 tpa-1 W04B5.5 ubql-1 rnt-1 nhl-1
unc-52 dhhc-6 frm-8 apb-3 unc-73 sti-1 erd-2.1 hlh-30 osm-1 sre-53 dhc-1 txdc-9 fkb-6 dhs-23 R74.7 Y48A6B.8 rgs-9 ldp-1 srt-70 abce-1 gipc-2 grl-14 srt-7 epg-6 apm-3
myrf-1 spot-1 grl-21 pgp-14 let-418 vps-52 F37H8.5 mak-1 eif-3.L sre-44 ccpp-6 cnt-2 ostd-1 wht-6 ephx-1 cnb-1 unc-122 asfl-1 pcp-5 mtss-1 fdr-1 tmed-10 svh-5 amt-3 gpx-5
ttc-37 unc-43 ubxn-6 ZK632.4 gpa-6 cpsf-2 clp-9 spat-3 tag-243 sre-16 C39F7.1 F23F1.5 F16A11.1 nmad-1 tre-5 unc-97 maph-9 vig-1 vpat-1 unc-101 acds-10 F43B10.1 ntl-3 cnep-1 nas-39
hot-4 cls-1 kbrl-1 srb-13 srx-102 T28C6.7 tps-1 T04C9.1 agr-1 lin-1 srab-24 tgt-2 F41E7.9 srh-11 vwa-8 nas-25 srd-36 ife-4 spon-1 chup-1 syf-1 hum-1 gon-1 cox-6A wdr-5.2
tbc-16 nnt-1 cyp-34A9 peli-1 srz-27 rpl-24 lonp-1 vha-8 npr-13 his-41 madd-4 sax-3 ceh-81 Y66D12A.7 mrps-16 F19B6.1 metl-1 tent-5 rab-1 octr-1 str-115 acs-19 sec-24.1 T09F3.2 scd-2
mrpl-38 gpi-1 ufd-3 ceh-31 acox-1.6 cyp-14A3 srw-112 nrd-1 cct-1 sur-6 srz-103 F10E9.11 dylt-2 unc-36 klp-6 srt-28 K05D4.9 cca-1 mel-32 E02D9.1 ttn-1 flp-21 nhr-185 mut-7 F01F1.15
gipc-1 F20D6.11 rpl-17 daf-31 mtre-1 lgc-38 grl-8 F56C11.3 lrp-2 rab-35 nas-12 eif-2A rpsa-1 acdh-7 marc-3 C50B6.7 grl-7 ftn-2 hlh-6 cel-1 idha-1 aman-1 tars-1 pals-26 ahcy-1
clec-5 scd-1 odr-8 tceb-3 K07E3.4 snf-3 istr-1 B0511.6 unc-37 sra-13 C47E12.10 srw-103 D2096.11 gana-1 mfsd-12 sod-4 samt-1 R13H7.2 zip-8 F53E4.1 grl-19 ppm-1.G cdc-73 rpl-7A tag-290
vps-32.1 srb-3 mtch-1 osm-12 alh-13 erfa-3 cul-3 yju-2 sre-7 spp-10 eif-3.E eif-1 acbp-6 mig-23 nduf-7 stc-1 snr-5 cap-2 npp-19 best-3 prp-19 trx-1 rfl-1 snap-1 T04B8.5
gspd-1 F58B3.4 abt-5 noa-1 unc-2 sre-29 hnd-1 nlp-43 C09E9.1 srh-28 nipi-3 srx-113 F42A10.6 tag-52 sma-2 metr-1 ctsa-1.1 R12E2.13 C25E10.12 srsx-9 fax-1 F35G2.1 his-61 F09E5.3 ceh-33
let-19 ugt-61 srd-15 snb-1 F26A1.7 srxa-2 best-13 cav-2 atn-1 epg-3 cfh-1 abcf-2 atz-1 mct-6 srab-25 kap-1 acl-14 apm-1 tnt-2 F48E8.3 C23H4.6 cash-1 pgp-6 gly-3 pcp-1
smgl-1 srt-68 str-158 dhs-19 act-3 orai-1 ZK792.4 timm-23 lagr-1 F08F8.9 Y50D7A.8 ppk-3 him-4 nhr-4 Y59C2A.2 srz-67 rtcb-1 sec-5 zig-4 plx-1 shl-1 gpa-10 ser-7 C13F10.7 trhr-1
cest-31 pcyt-1 cyk-4 rps-17 let-754 dop-4 cex-1 set-1 ant-1.4 smo-1 sqv-7 sra-22 acdh-3 nhr-30 rpt-3 cpl-1 EGAP798.1 pde-2 let-502 atg-2 rab-6.2 mask-1 srh-147 T03F6.3 clp-1
